activation of MAPKK activity (GO:0000186)
Danio rerio, FishEnrichr library GO Biological Process 2018

Set type: genes annotated to a Gene Ontology biological process

Genes (10):
- raf1a (Raf-1 proto-oncogene, serine/threonine kinase a)
- taok2b (TAO kinase 2b)
- taok1a (TAO kinase 1a)
- map3k7 (mitogen-activated protein kinase kinase kinase 7)
- si:ch211-1i11
- taok3a (TAO kinase 3a)
- taok2a (TAO kinase 2a)
- map3k15 (mitogen-activated protein kinase kinase kinase 15)
- taok1b (TAO kinase 1b)
- map3k5 (mitogen-activated protein kinase kinase kinase 5)
